# PC-MYB1 (AT4G32730) (part 1 of 3)

Organism: Arabidopsis thaliana
Source: AGRIS AtRegNet

DAP-seq targets, PMID 27203113 (7309):
PIP5K3, AT3G29572, UBQ10, AT1G55700, A/N-InvD, GPAT4, ILR3, NQR, AT2G44070, MBF1C, AT3G27210, SBT3.3, GLU2, BKI1, CER3, AT3G15640, PLAT3, SOB3, PDF1.2b, RXF26, AT2G19230, EMB3127, AT1G77460, VIP2, AT3G62260,
AT3G63320, WAVH2, AT5G39330, AT3G19370, AT5G59070, AT3G07150, AT3G50651, AT2G25430, AT3G18460, PHI-1, AT2G23700, HB-3, AT1G34660, AT1G52130, AT5G11000, AT3G46470, AT1G74770, NF-YB5, BT2, AT5G37950, AT3G04181, MYB17, AT5G07160, AT1G65920, AT2G32487,
AT5G62510, AT4G27980, TXR1, TUB6, AT1G01880, WRKY71, EXO70H7, AT4G30040, AGP15, AT3G04050, AT5G53220, AT1G09390, AT4G19980, XTH20, AT3G61389, AT3G24790, EM1, BPS2, AT5G43180, UGT72E1, AT3G28170, BGLU10, SFR2, AT5G52150, GLR2.6,
PLP6, AT5G10504, AT3G61870, AT5G50890, TOC1, HHP4, AT1G62010, AT2G37780, AT2G20070, AT1G10120, AT3G11130, AT1G19840, AOX1C, PUM11, AT1G77530, SMB, RTL2, NHX2, AT3G43146, SYP72, AT5G39532, AT1G77820, ZPR1, AT5G17680, CRK28,
AT5G54820, AT4G19150, AT2G30660, FIB4, AT5G26620, ERF8, AT2G01610, AT5G47160, AT3G53380, AT2G37660, AT1G75920, TBL41, WEB1, AT1G52770, AT4G10060, AT2G24480, TBL7, AT5G16230, CIPK26, LBD38, AT1G68400, RPA, AT5G60570, KCS19, KTF1,
AT3G51230, AT1G31460, SIP4, CLE4, VIP4, NF-YB7, NGA4, AT5G62150, AT1G72800, AT1G34575, AT1G27580, PSKR1, AT1G76460, AT1G70190, AT5G25960, BSK10, AT3G44980, CYCB2;4, XTH28, AGL6, TRM5, PGSIP4, AT1G20060, APM1, AT2G45120,
AT3G29180, AT2G10950, ACA7, UMAMIT12, AMT1;5, AT5G25510, ATS2, AT5G65600, MYBC1, AT4G10603, EIR1, AT1G07175, PYL13, AT1G44414, AT1G27420, CBP20, AT5G65480, AT5G07620, HB24, XTH9, AT3G46350, AT5G23235, AT4G19760, IMS2, AT5G36270,
AT3G27340, scpl38, AT5G66658, AT3G58080, AT3G29252, AT5G06370, AT2G41810, AT5G03580, AT2G17525, AT4G18975, AT3G07570, ATPMEPCRC, AT3G46480, AT3G48480, AT5G13100, AT5G18260, AT1G51172, AT1G77060, AGL81, AT1G51480, AT1G56130, AT2G45460, AT2G46940, AT3G30250, AT3G08780,
AT5G15680, AT4G03100, AT1G68490, CLE17, AT3G44955, AT2G23650, scpl23, XRCC2, AT1G79190, PMSR4, AT3G52470, AT5G60190, AT5G61190, AT1G17680, AT5G54067, NdhO, AT1G25550, AT4G37810, FAP3, AT4G01650, PPK1, AT5G07310, AT1G23770, AT1G67920, AGP17,
AT2G23093, AT4G19380, AT4G20180, NAS3, AT1G76120, MAMI, AHL22, AT5G43066, AP4.3A, AT5G11840, WDL1, LBD11, PSAE-1, IAA1, AT2G38900, AT4G12280, ARAC5, AT2G22650, AT4G31790, AT3G02242, AT1G72410, AT3G05110, PAP18, ENODL4, AT5G04880,
LAX3, AT2G32645, SERAT1;1, AT3G28260, AT1G70340, AT4G17505, AT5G26114, APK1A, ATARD2, AT2G28680, AT5G38840, ATBFRUCT1, AT2G24170, AT4G21745, AT3G59980, AT5G51570, LCR20, AT5G53270, BGLU1, AT5G53135, AT3G05152, AT3G05550, AT3G25720, AT2G30362, AT2G23830,
AT3G54830, AT1G28447, AT1G05670, RXW8, AT1G71910, AT5G11325, AT5G53340, AT1G61050, BBX13, GRF12, AT1G76250, BUD2, HCF244, AT1G26860, AT5G27480, MYB122, AT5G42690, AT4G14622, RLP57, MCM4, AT3G25030, WRI1, MYB77, AT2G14520, AT1G61760,
AT2G37730, AT1G52000, AT5G21050, ATPI4K ALPHA, AT3G25182, AT5G43870, AT3G49810, MIR390a, AT1G45150, IQD14, NHD1, AT1G55928, CSLB06, SCPL32, AT1G13570, AT5G03560, AT4G22285, AT5G55210, AT1G63490, AT5G62370, CKX5, DAZ3, sks18, AT2G47120, XK-1,
ROPGEF1, AT5G14710, AT3G60270, PRE5, AT1G54790, SNC4, AT1G35465, SRF4, AT5G52710, AT5G42050, PDF1.4, PMEPCRA, CAK4, AT1G47655, YLMG1-2, PAP16, AT3G46810, AT2G17020, AT5G04270, AT1G65090, ALN, ABCB23, AT2G32150, AT5G28237, AT1G73860,
AT2G36780, AT1G61270, SULTR3;4, ACX4, AGL29, BAM1, AT2G36690, AT1G03230, SK12, PPX2, AT3G48030, AT1G20910, AT2G39110, ATMDAR2, AT1G21525, AT4G16650, ADS1, CYP71A22, AT5G46220, CYP71B24, AT1G69572, BAP2, BBX15, AT2G22600, AT3G11500,
AT5G58390, AT5G13470, AT1G73110, AT1G76878, UCC1, AT3G57890, AT3G01810, AT2G19790, CRR28, FLS5, AT4G39050, SCL3, WAK4, AT3G23910, AT4G39320, PIP1;4, LAF3, AT1G71980, UVR8, HA4, AT4G10000, RPL34, AT3G56470, AT1G54600, AT5G56880,
GSTL3, GH9B15, SUN2, AT2G38840, AT1G53640, AT1G67865, AAC2, AT4G10370, AT1G65010, AT4G22545, AT5G47050, RCI3, XTH26, AT2G22905, OS9, APX5, AT4G34930, AT1G12380, AT3G56210, CYP71B5, AT1G12663, RECA2, AT4G31080, AT3G29033, AT1G12000,
ESC, AAP5, ERF13, CPI1, HA1, AT3G22540, AT1G62780, AT4G18422, AT4G13180, AT5G37795, AT3G50550, HB27, HWS, EMB1290, F3H, AT5G37290, AT1G49310, AT3G60590, AT2G21680, XYL1, CYP710A1, AT1G33811, AT3G23650, AT5G06330, AT1G62981,
XTH31, LHY, AT5G53360, CID9, AT4G10540, RPE, AT4G09660, AT1G68270, RTFL10, AT5G60680, NAC075, CCD8, SHM4, AT4G30500, RLP46, AT5G46460, NAC088, AT2G23720, CSY2, AT2G33830, AT5G55340, CAT2, RHA3A, LCR5, AT5G46120,
FAR4, AT5G25590, ABI4, AT1G79120, AT4G01340, AT3G58770, AT3G60410, AT3G53950, AT2G47360, AGL39, ATCSLB05, AT4G12140, CYP96A15, BSK5, AT1G30990, TFL2, AT2G12408, AT5G57100, AT1G13940, AT4G37210, AT4G02370, AT1G69990, AT4G31570, AT5G61620, AT2G31220,
emb1427, AT2G45610, PR5K, BETA-OHASE 1, AT1G75710, LAC8, GAPC2, ATB' GAMMA, AT1G74800, PERK9, RR19, AT3G10195, AT3G10790, AT3G23930, UBC14, AT5G27370, AT4G37440, MIPS3, AT2G29070, AT2G42300, AT2G34510, OXA1L, TES, NPC2, VGDH2,
AT5G25920, TLP18.3, AT3G05220, AT1G74360, MTR4, AT5G11370, AT4G02660, AT3G60490, PAG1, RALFL14, BGLU29, NAC032, AT4G31510, AT4G30330, PME3, AT4G34450, PIRL4, AT1G51410, AT1G55430, VAG2, PRHA, XTH10, VHA-A1, AT5G27900, CYP706A6,
CIA2, AT1G44000, AT3G43431, TRM25, AT2G35615, AT5G58030, RALFL22, AT5G38490, PTB3, AT5G57480, TCP14, SPCH, AT4G12010, AT2G43870, SNAP33, AT5G18840, BGLU27, AT3G17110, AT4G05595, AT3G44326, AT5G24740, AT2G45135, MAPKKK14, AT1G26290, AT5G15140,
AT3G06470, AT5G66607, AT3G03270, LGT9, RTFL15, AT1G02330, AT5G20220, CHX3, AT4G35110, AT2G37362, RLP23, AT3G59430, CYP78A9, NCLPP7, CGA1, LACS8, RK1, TSD2, BEL10, AT3G47530, AT4G12115, AT4G34960, RPK1, AT4G07970, AT4G05220,
AT1G64830, AT3G61670, LON2, AT5G26190, AT3G09595, CSLD5, AT1G79130, AT1G14890, FIB, AT3G61571, MIR166a, PDE135, RTFL22, SRF6, AT1G27285, APEM9, NLP7, AT4G02110, AT3G29788, AT3G13880, AT5G22780, NAC057, DREB1A, CYCJ18, CNGC13,
NPSN12, AT1G58460, AT3G55710, AT5G22200, AT5G40490, AT5G61530, CYP79B3, AT4G26005, RGF3, AT2G20100, AT3G23040, AT5G09820, AT1G06090, AT5G56160, LOG1, AT3G58430, PNT1, DEG10, ABCG9, AT5G38270, AT5G41140, UMAMIT17, STI, TTL3, RUP1,
AT4G21310, GATA5, AT1G26921, AT2G15880, AT3G09060, PSK3, GLU1, AT4G23670, RLP7, AT2G33255, AT4G10270, TRM9, AT4G21700, OPT7, AT4G22020, PDE320, AT3G61310, ILA, AT1G64628, AT5G57890, AT4G13100, AT1G74120, AT2G20170, AT2G05760, KDTA,
UMAMIT42, AT5G35420, FRO4, MIR827, CID10, AT2G47740, AT5G39250, AT5G04460, PIP1B, AT3G52920, AT1G61180, AT2G32179, AT3G04470, SSL3, RGLG4, CYP88A3, PIP2E, PTB1, AT4G16720, AT2G40765, AT3G05950, EX1, PDCB5, AT5G11850, AT5G10580,
B ALPHA, DOR, ESR1, TGG1, AT2G45434, AT3G15830, AT1G32410, PIPK11, AT4G19250, AT1G02070, JAZ4, AT1G56120, ERL1, AT2G23808, AT1G35340, CRR21, AT3G23360, AT1G07795, LBD40, AT5G04267, ANL2, AT3G28310, AT1G02380, AT3G50280, AT3G12880,
CSN6A, AT3G15115, AT5G01542, TPPG, AT4G33890, ABCG39, eIF6A, GLR2.8, AT2G43340, PIN7, RALFL13, PDIL1-2, AAP7, AT2G40260, AT3G55670, AHL20, AT5G02530, AT5G41401, AT1G18410, PBG1, MAPKKK5, AT1G61100, AT1G56670, TTG2, AT1G64563,
MYB67, AT2G32905, ACR4, AT1G49850, AT4G04925, APR1, KCS1, CPK14, AT2G38450, AT3G58470, AT2G42450, AT1G64260, WRKY72, AT3G52030, OPT3, AT3G62529, AT1G74250, CRR4, AT4G02840, AT1G78265, APY1, AT2G44930, AT1G11220, UMAMIT11, AT2G45590,
AT4G18670, SUFE2, AT5G44574, AT1G45688, ERD10, AT3G59740, HB4, AT5G52780, ATL4H, MUB2, AT5G14680, AT3G47830, ESP3, AT1G80940, VPS2.2, AT2G44065, AT5G34460, AT3G51330, DAR2, ADF8, AT1G53633, STOP1, VSP2, AT2G12461, PnsB2,
PUM3, AGD6, AT4G01960, OPS, MYB114, AT4G23740, AT1G02305, ADF5, AT4G27700, SCL5, AT5G55670, MYB28, AT2G45600, AT5G44760, AT1G69030, AT1G71690, AT3G07820, AT3G57540, AT1G20823, AT1G66890, AT1G59970, CuAO1, IDD5, AT4G35240, AT3G60750,
AT3G57100, AT1G10650, AT5G38212, CDKD1;1, NUDT16, AT1G31950, AT5G45780, AT2G39580, AT2G23440, LPR1, GGT2, AT5G53750, AT1G17230, AT1G74570, AT5G23989, AT3G52390, AT1G03290, DFR, AT5G59740, AT4G25390, AT1G03210, AT5G18880, AT5G40090, AT1G29800, ERD2,
AT5G14890, AT1G71070, POP1, AT1G78915, MYB70, GSTU20, AT4G23432, AT1G78480, AT5G39940, AT3G55840, AT1G67050, AT4G23590, AGL97, CCP1, AT3G45248, AT1G48120, MYB49, AT4G10650, RUS1, AT5G54000, NHD2, AT3G11490, MYB90, AT1G59790, AT5G25820,
AT5G67385, AT1G19880, AT1G66940, AT4G21660, AT2G15345, HSP60-3A, AT5G49350, MYB47, AT1G15680, AT5G38620, AT5G06990, LCR35, ARPN, EXO70B2, AT2G47350, PTR5, AT2G28330, PDLP6, AT4G15040, AT1G63590, AT1G06070, scpl48, ATLP-1, AT2G02690, MET1,
AT1G61097, RAP74, AT3G52565, HA3, AT4G33467, AFH14, AT1G33020, Phox4, CRF1, NIG1, AT1G29730, AT5G65609, AT2G32840, STP1, LTI78, ACR6, AT2G22530, AT3G56880, TOP3A, GR-RBP3, AT1G13550, AT5G02330, AT2G02190, AT5G08440, TIP1,
KCS13, AT3G09550, AT4G22720, YUC7, AT3G13857, hemb2, TUB2, AT2G30620, IAA20, FAD2, AT2G26790, PHO2, AT2G30780, AT3G44757, FT, AT5G01210, AT5G12060, XTH19, AT5G66650, AT4G32480, AT4G14060, UBC31, AT5G44090, GLC, GR-RBP6,
AT5G26080, PHB3, RR13, AT5G64401, BGLU28, AT1G52320, AT4G25290, AT1G25230, CYP71A15, AT1G11660, AT2G12890, LEC2, AT1G72852, GLR2.5, AT5G19640, TUA4, RTFL1, AT4G12917, AT3G21960, ROC5, AT5G38760, AT4G14780, PAP19, AT4G36960, ATCHR12,
AT1G64210, AT1G04985, AT2G46930, SP1L5, AT5G07475, AT1G55615, AT5G42320, AT5G26146, CYP71B2, AT3G16800, DML1, AT3G23870, AT2G44250, AT5G64380, AT5G55450, AT1G29720, AT2G01900, NAGS2, E12A11, CKX1, AT1G61740, AT1G68250, GSTZ2, AT3G17680, MYB59,
WAVH1, AT5G40570, TMKL1, AT1G22440, AT5G50140, AT2G20110, MRN1, AT3G03341, BSK2, PDIL2-3, ARF10, AT2G05812, AT2G04495, AT3G49115, AT5G06930, BLH1, AGL96, MLO4, AT1G29060, AT5G44360, AT1G70750, BR6OX2, CDEF1, AT1G51405, CLP2,
MUG1, AT1G70209, AT5G15240, AT3G63340, AT1G19310, SEH1H, GH3.4, AT5G21110, AT1G11300, AT1G09260, AT5G55010, ATPMEPCRB, AT5G12420, HL, AT4G01390, AT5G18610, AT3G62336, AT1G32730, AT1G28190, AT2G28220, MAB1, CYP72A8, SDR5, AT5G45200, PMDH2,
GR, AT1G34750, AT2G02498, AT5G26300, AT5G61280, AT4G01870, AT1G05136, AT5G56390, CNI1, BRC1, ARV2, AT2G47660, SAP7, AT3G29120, AT1G74820, AT5G56960, MSRB2, AT3G43960, ERF12, RLP29, AT1G23052, AT5G53500, AT2G46375, PAO4, AT5G42640,
AT4G19452, MIR869, UMAMIT4, AT4G22900, AT2G15000, AT4G19650, AT5G11650, CRK3, AT3G55890, MNP, SAH7, MSL9, SEC22, ROT4, AT5G45475, AT4G24265, AAC1, AT2G36980, AT1G67360, PDF1, AT2G03300, AT4G27660, AT1G49920, AT5G67460, AT5G38130,
LHCB5, AT4G25790, AT5G58150, PMT1, AT3G15550, AT2G19090, POLGAMMA2, TPS11, AT5G37360, AT1G48095, AT1G55045, AT2G46060, CRK39, GGT1, EB1a, AT1G49390, AT5G51510, WRKY26, AT2G15292, AT4G11610, AT2G21480, AT3G29630, IPT3, WAKL6, AT5G66370,
AT4G18570, AT5G02670, AT4G14090, AT1G43886, AT1G21370, AT4G17240, AT1G61620, AT5G38340, TRM18, AT1G07476, ROD1, AT5G24580, CRY1, AT1G33930, AT1G59710, AT2G28780, BGLU16, CYP81H1, BGLU43, AT1G51130, AT5G22930, CYP96A10, AT5G15870, AT3G50560, AT2G40660,
AT1G04810, BMY3, COL4, AT1G30080, AT4G23420, GCR1, SUC2, RHC2A, AT2G44578, AT1G12660, AT2G17530, DREB2C, MHX, AT1G03830, MKK7, SVL2, AT3G14560, AXR3, GH9B9, FMN/FHY, AT5G24600, AT3G44950, ABA2, AT2G46160, MSS3,
AT2G47440, AT5G11760, MAKR2, AT5G38310, AT3G04230, AT4G38930, WES1, AT1G75590, AT3G01750, HLECRK, GRP4, AT4G22730, ATL43, ACO2, AT3G43930, AT5G33285, HSFA1E, AT5G25490, AT5G45095, AT1G67540, TPR12, AT5G48510, AT5G12050, PME2, CYCB2;2,
AT5G52050, AT5G02420, AT2G40110, AT1G14340, AT5G23840, ARI8, AT1G18050, AT4G11393, AT5G28170, AT4G32924, AT5G45840, RPA2, EXPA10, AT3G18640, AT4G31680, AT4G02850, AT1G04230, AT1G15385, UNE1, AT4G23530, TBL45, AT5G14480, AT5G58820, AT5G38570, AGD1,
IBR10, AT1G74458, AT5G16200, SLP2, AT3G32910, AT2G02795, AT1G43781, AT4G00895, BRL2, TRX5, AT3G62710, AT5G06278, AT5G44600, AT5G18390, TPS8, AT1G74060, AT1G04430, AT3G12981, APC2, AT2G01210, DUF9, AT5G10400, AT2G23530, YUC4, AT1G68350,
AT1G25320, mSFC1, SGP1, AT1G69860, AT2G15440, MYB73, BAK1, AT3G21490, AT2G32490, AT2G13128, AT5G09795, AAP4, AT3G28350, CYP86A2, GLR2.9, AT1G72200, CDA1, HDG10, RABA1f, AT1G78500, NCED4, MIR398c, AT3G17190, AT5G03360, AT5G37210,
MYB113, MAML-4, SCAMP4, AT2G10608, TMO6, PUB8, AT2G19390, AT4G28397, AT1G65541, AT1G73430, AT1G52360, CDT1B, DI21, UBC20, AT1G32385, AT1G33600, BT5, ADT5, UBP15, AT1G01800, AT1G11380, PnsB1, AT3G54040, BHLH32, AT2G19060,
OPR3, AT2G13420, AT1G30280, AT1G75640, AT5G18600, AT3G02930, ATMAK3, AT3G27540, TRM21, AT3G33058, AT3G04525, KUP7, AT5G65470, FU, AT5G06270, AT3G11390, ATRER1C1, ETT, AT5G09890, GAPC1, AT1G72141, AT1G29000, AT2G01913, AT1G65490, CYCA1;2,
SRO4, AT1G72210, AT1G30600, AT1G01830, HB5, AT3G53770, GAMMA-ADAPTIN 1, AT1G51790, BT1, AT3G19540, AT5G55050, AT4G38810, AT3G24250, AT1G30260, CHX6B, AT5G50460, AOP1, bZIP44, AT5G55855, CSLC12, AT2G21237, CHAL, AT2G14070, AT1G16950, AT1G47980,
AT2G22620, LAC3, AT1G79100, LEJ2, AT1G76220, MP, AT5G04440, AT2G21185, AT2G23300, AT1G33820, THAS1, XW6, IRX1, AT4G22485, AT5G25422, AT3G61390, AT5G37017, AT4G22580, SNRK2.3, AT1G26410, AT1G03280, TRM28, SAP130a, APTX, CHX9,
AT5G60060, AT1G04150, AT5G67430, AT3G16990, CZF1, AT5G18140, AT1G51805, CYP86A4, CRK31, AT1G05575, AT1G34315, CUC3, AT5G46580, PHT4;6, AT1G04390, ATCSLC08, AT3G59580, AT2G18540, AT1G21510, ERF15, CXE17, AT4G38225, DPA, AT3G28010, PHT4;1,
AT1G04480, AT1G55220, PDF1.3, XBAT31, PUP15, AT1G49260, GLIP1, RPL5B, AT1G47900, FRD3, ECT5, AT1G16500, AT5G08250, AT1G65570, AT1G30845, AT5G20870, APA1, PAP8, AT5G60240, AT3G22150, AT2G14206, AT5G41860, TPS21, MIR167d, AAK6,
EDD1, UBC7, AT5G18340, AT3G43230, AT1G66553, AT3G43110, AT4G02733, PFK1, AT2G22080, AT1G11925, PA2, TOC33, AT4G03440, LBD25, AT1G19240, DJ1C, OFP3, ARLA1C, AT1G63040, AT3G04130, ATCHX1, AT4G08780, AT1G30740, PPR596, AT2G23090,
4CL1, AT1G44770, AT1G06980, AT3G18570, AT3G55550, AT2G01020, AT3G29195, AT3G19002, DABB1, AT5G62140, EGL3, AT5G54010, AAP6, AT3G59052, AT1G63340, AT3G52900, AT3G17340, LOS2, AT3G06000, AT1G68735, AT2G23834, CPN20, TRM23, AT1G64150, AT2G16270,
AT5G47310, AT5G44345, AT4G14695, AT4G38690, AT1G23230, AT4G02750, MIPS1, CAM5, AT1G50691, AT2G02960, AT3G28280, AT4G26660, AT5G22760, PIP3, J20, AT4G17010, AT1G23670, AT5G53775, AT1G35420, AT4G13070, AT1G80620, AT5G23700, P4H2, GA3OX2, AT3G26265,
AT1G78310, AT4G20320, AT3G48710, AT1G03620, SAP, AT4G01280, CYCB2;3, LCR19, AT3G47240, AT1G06480, AT1G65481, AT5G63630, AT1G20470, AT2G43580, FBD1, AT5G28165, AT1G72230, MIR395a, NST-K1, AT1G29200, EMB1444, PCR2, AT3G28580, AT3G14185, PGAZAT,
PA200, BFN1, AT2G34360, CRF6, AT2G01400, AT5G20120, PS2, AT3G59480, AT3G07730, AT1G43690, AT1G65710, AT4G10480, AT3G51440, AT1G78470, MIR160b, AT3G07700, BCAT3, FLA15, AT5G46873, AT1G67035, ABCB15, AT5G46960, AHG2, PAO3, AT5G39200,
AT3G13275, CYP71, DET1, AT5G65590, AT4G09316, AT2G40820, AT5G54569, AT1G21000, EIF3B-2, AT2G47050, ERO2, AT4G27720, BGLU18, AT5G64910, AtS40-3, AAE2, AT3G04010, SRF8, Erv1, GA2, AT5G48310, AT2G28450, AT3G61827, AT3G48195, AT4G30400,
AT4G10500, AT4G19510, AT1G04330, FUM1, BGAL12, AT2G29010, AT5G57400, AT3G57710, AT1G26620, AHG11, MIR169k, LURE1.2, AT5G05790, ARF11, RS31, AT2G45620, AT1G20720, AT4G12870, AT4G06744, AT1G78260, PPC1, SUT4, CNX3, AT3G47270, GILT,
AT3G19615, AT5G28491, AT2G34355, CKI1, OBF5, AT5G03330, AT4G15810, PAP11, AT1G21323, GLTP3, NF-YA9, WPP3, AT1G76700, AT5G03970, GH9C2, AT1G33670, RIP4, RLP52, AT1G31319, AT4G22980, AT4G26190, AT5G67410, AT5G45960, AT1G66930, AT2G23230,
STL2P, AT5G24320, MKP1, AT5G63990, AT5G45410, AT5G04500, AT5G19165, AT1G05280, AT1G04030, SUB1, AT4G18320, ASY2, AT1G65150, MED31, ALC, IMPL1, AT1G20300, AT5G24130, DELTA-TIP, EXPA19, HXK1, AT3G11402, DAG1, TOP1BETA, AT1G15150,
GA20OX1, RR5, ZF14, OCT2, PHYLLO, HAM4, AT5G13250, AT2G47550, AT1G04890, AT5G17460, AT4G11310, AT3G26430, WUS, AT1G77640, AT5G39095, AT4G11216, AT2G39415, XT2, AT4G15755, AT1G61960, AT5G65580, AT2G42365, CNGC10, AT1G58400, AT3G49900,
AT3G03680, AT5G37250, AFB2, CPK33, ELF4, RHS12, AT3G02250, LCR39, AT1G66300, AT1G45332, AT5G49600, AT1G50770, SOL1, SDH2-1, AT1G35210, UGT84B1, AT4G10490, AT5G45560, RNEE/G, AT1G78830, CEL2, AT2G29880, AT5G51790, FLS2, AT1G14820,
LCR26, CYCB1;3, AT4G16050, AT2G21300, PIP5K2, AAP1, AT3G53040, AT1G32920, AT1G28304, AT5G47920, AT4G40065, OFP8, AT1G29195, AT5G52500, CM3, AT5G02680, EXPB3, NG1, FUR1, UGT84A3, CPN60B, AT3G17230, NRPB4, AT5G23830, AT2G14692,
AT5G59660, ABCC3, MYB37, LRB3, MC9, RUP2, DPBF2, AGL83, AT2G41225, WRKY33, AT3G53070, BRX-LIKE3, ACX2, AT1G76000, BTI3, AT3G50880, AT3G27884, AT1G77580, AT5G14450, PIN1, PEP, UGD2, PHS1, SNRK2.7, BGAL3,
AT5G46100, AT1G52910, AT3G28157, AT1G06002, AT4G18395, AT4G04730, AT2G37420, FPF1, RPS4, AT5G27440, AT2G33010, AFR, AT1G54820, MPK6, AT2G45870, PYL1, AT1G73580, AT1G58170, PGLCT, AT2G36320, GSL05, WRKY21, RL4, AT2G14080, AT1G74330,
AT5G40460, IPS1, AT3G52110, AT4G16510, AGP41, AT3G14430, UFD1, PP2A-1, SIGC, UMAMIT19, NAC102, AT3G10080, AT3G50610, AT3G50140, AT5G59760, AT3G20800, WOX13, AT2G23690, AT2G32630, AT5G23170, AT5G14980, PYL10, AT5G59845, AT2G44995, AGD9,
AT5G53110, NET1B, PAKRP1, AT4G18060, PAP3, AT5G16590, AT2G27290, AT5G39535, AT4G13150, RTFL8, AT1G28600, ARAB-1, AT3G13594, AT1G65130, AT4G35720, AT2G16230, BEN1, AT2G28625, CYP76G1, ATPXG2, AT4G33420, CDC48C, AT1G60095, AT3G47890, AT5G13810,
AT3G22870, AT2G40745, AT1G62370, AT1G11210, AT2G37900, MIR166b, DL1B, AT5G46710, AT5G43175, ABI1, AT1G69090, ROC1, AT2G37600, AT1G70000, AT4G01570, KDR, SNRK2.10, MIR166c, LFR, AT5G09800, AT5G04730, AT5G67265, BPC1, AT4G37950, AT4G38650,
AT5G43550, SR1, AT5G46530, WRKY6, EXT3, SIG2, TH9, AT1G61105, NIMIN-2, AT2G41040, ICK5, AT1G10585, NAPRT2, AT3G52500, iqd8, AT1G20530, NAC080, AT3G23200, AT2G40130, BBX29, AT5G41320, XND1, AT5G44680, NLM1, RABA6a,
GPT2, LBD27, AT1G14688, AT5G55780, AT5G06660, THI2.1, AT3G52460, AT4G34400, MEE62, PEI1, AT3G50040, SNOR105, AT1G26460, AT1G54280, AT5G01715, AT2G23900, AT5G46390, AGP4, AT3G04000, ATL9, AT3G61755, XTH32, AZG2, AT3G56810, AT3G56270,
RD21A, AT3G24490, KAT1, AT1G02890, APG1, AT1G20065, LHCB2.3, SYNC1, P1R1, AT1G80520, GPX6, AT5G18430, AT5G27120, AT4G00200, SAM1, IQD31, ERF4, AT1G55360, AT4G16810, GSTF11, PAL2, AT4G15000, SAG21, ICS2, ARR11,
AT2G30120, AT3G59150, MIR161, NDPK1, AT4G23610, AT1G11360, AT3G52155, CSLC6, AT2G15590, PLR1, LSH2, AT5G45650, AT4G34500, AT3G62080, AT2G44760, ARL2, PDF1A, AT2G39640, MKK9, GBF6, XPB1, SUMM2, AT2G27270, AT3G57880, VLN3,
AMT1;3, PAP13, AT1G21670, AT1G10980, GlcNAc1pUT1, BON2, TBL37, ERF38, AT4G24610, AT3G62160, AT2G27980, BCAT7, AT4G34480, AT1G35590, AGP7, CLV3, AT1G30320, SAT32, RAV2, AT3G22961, AT5G01380, CIPK23, AT2G36810, DPMS3, AT1G21490,
AT3G52230, AT3G45110, AT3G53390, AT5G51055, AT4G26830, AT1G34350, AT2G15770, AT5G11730, AT3G04170, AT5G59350, AT4G22650, RGXT3, AT2G39850, AT1G33785, AT3G55640, AT3G46585, AT4G06654, AT5G38197, AT2G15240, AT3G61715, AT5G21070, AT2G16990, AT3G04140, AT4G09587, AT2G30550,
AT1G07135, AT4G09190, AT3G55430, AT1G75420, SRP3, AT4G12770, AT5G03620, AT1G01225, IQD25, AT1G10900, ANAC087, scpl31, AT2G05490, AT4G30250, AT3G03240, AT4G32605, CYCB2;1, AT3G49950, AT4G37110, AT5G10740, FBH2, AT5G26680, KINESIN-12B, HSP81-2, SBI1,
AT5G22600, VND7, PFI, AT3G06950, AT1G58265, LTA3, AT1G20730, AT3G20460, PLA2-GAMMA, AT5G10590, RP1, AT5G27430, AT5G51380, CYP94D1, CDS1, AT3G17580, AT3G45200, AT1G13830, MEE31, SMZ, GLIP2, CYP78A8, AT1G44760, ELI3-2, AT5G03320,
LRL2, AT5G56865, AT3G63050, AT1G15730, AT1G30050, AT1G44608, WRKY68, GLYI7, MRLK, ARFB1C, AT2G05790, AT5G39580, ATGA2OX1, AIL5, AT2G14045, AT1G61650, AT1G21065, AT5G31891, AT4G21920, AT4G14490, AT3G23600, PERK5, AT2G20562, AT5G47225, NAC6,
AT5G25230, ACA11, ZCW7, GA20OX5, AT1G77885, AAE11, EMB2219, AT1G79720, BGLU6, EMB2794, EMB2786, RFO1, AT2G02440, AT2G21700, AT1G20880, AT4G17480, NRPA2, AT2G30350, AT3G44820, ACR8, FZL, AT2G46140, AT3G54925, NRT1.1, WRKY28,
AT3G47190, AT3G01350, PAP1, WRR4, AT3G26050, CLE2, RLP20, AT3G49790, AT5G12880, ABCA5, AT1G65365, PTR4, AT3G61560, AT3G60520, PLA2-ALPHA, bZIP2, AT3G07870, AT1G19490, INT2, AT5G45730, MLH3, AT1G19835, AZI1, FUT9, AT2G17033,
TCP9, EMB2771, AT3G07400, ABCG29, PLT1, SAP18, AT3G10610, AT1G30350, AT5G50780, RRTF1, AT2G47280, DEG3, AT3G14250, RNS1, AT3G01345, AT5G65820, AT2G23860, AT1G11390, CPK20, LAX2, MEE48, AT3G21340, AT2G47970, SAUR15, XK-2,
PHT3;3, AT1G36060, AT5G59470, TPPC, HMG, AT5G62770, NET3A, AT4G38900, CNGC4, MTHFR1, AT3G17250, AT2G36680, AT3G01710, ZIP2, AT5G66260, AT2G36220, AT4G33970, KCS18, AT5G07430, AT1G48698, AT5G02340, AT2G41480, RAN2, AT3G59650, AT1G02030,
KLCR2, SLAH3, AT4G16490, AT1G76370, ATCS, AT1G24148, AT5G13370, WAKL4, PHYD, AT5G40800, MBP1, SBE2.1, GLE1, AT1G49450, Prx37, CLE16, HAI1, NIP2, AT4G28670, AT2G14878, SAUR9, NAC066, AT1G14640, AT3G23450, LSH9,
AT2G05920, ALDH3I1, TIP, AT2G09970, AT1G76705, AT3G20530, AT5G05282, AT4G36150, AT4G29250, MCM6, AT5G04780, WRKY23, AT5G18330, AT3G44640, AT5G24080, FUT10, PDE331, AT1G28400, PMAT2, AT3G49550, AT2G02600, AT1G01115, AT5G23400, AT1G56040, DFB,
DRIP2, AT1G49180, ELF4-L1, AT1G15630, AT2G43890, AT5G67200, MAKR4, AT5G59055, MYB29, WSD1, AT1G68945, WNK7, AT1G29950, MYB23, ATXRCC1, SAL1, MIR157a, SPL15, AT1G62333, AT5G62865, HOG1, AT2G47560, AT3G53730, ASPG1, MIS12,
AT3G29773, KRP6, EIF2 GAMMA, MDAR1, AT5G59400, AMT1;2, AT3G15300, AT1G19980, ENODL16, AT1G35510, HAT14, AT1G52820, AT3G26742, CDC20.2, OFP18, AT5G03858, GAS41, AT3G57620, TUB7, AT3G48240, AT5G44470, ABCG35, AT3G57680, AT1G32570, WRKY47,
AT3G14260, UCN, AT3G03620, UBP16, AT4G31360, ORP1D, AT4G21323, AT2G28140, PDF1.5, AT1G29210, AT4G15750, AT4G15700, AT5G46940, AT1G01250, AT5G46670, AT4G22790, ACT7, AT1G63080, NIMIN1, AT5G17720, MAG2, AT5G24790, AGO4, ELF4-L3, AT4G28020,
LAC7, AT3G23270, ALATS, ARG1, AT3G27110, AT2G42780, ZIP3, PDF2.5, AT5G60710, RBCS1A, DIC3, AT5G28495, AT5G65685, PDCB4, TBL22, AT4G13820, MAD2, CYP71B8, AT3G44610, AT1G16450, AT2G41130, AT1G72530, AT5G07910, HTB11, MIR832,
AT1G33110, AT5G52930, GTE8, AT3G02890, VAB1, RABA4a, AT5G21130, AT3G57470, AT4G34950, STP12, AT5G66430, RSH3, LIL3:1, AT3G60060, WNK1, AT3G62560, AT4G06599, BSK6, AT1G59570, AT4G08375, AT4G39810, AT5G03100, AT4G17000, AT2G24350, AT2G45290,
RKD3, ABCC10, AT2G03750, AT1G15670, AT5G51340, AT3G30465, AT2G03955, AT3G27330, AT1G26430, AT5G24040, AGL93, AT3G16330, AT4G12530, AT2G18969, TPD1, NAC044, AT3G49770, WIN2, AT3G25870, AT1G75880, AT4G23500, AT4G08151, AT5G04690, MGDC, AT2G22420,
AT2G15128, AT3G61260, CDG1, CPR1, DDF1, RLP12, LINC1, AT2G42140, AT3G62790, PIPK10, AT5G23908, SEC8, CINV2, AT2G37500, NPU, NPY5, AT2G38480, ABCG11, SIP1A, AT5G54420, MEE15, AT5G41612, AT3G17430, FMO GS-OX4, AT5G28696,
AT4G13495, AT4G26170, RD19, U6acat, EXPA17, POK1, AT4G08875, AT5G59650, BHLH100, KAPP, AT1G69828, sks14, AT4G23635, BIM1, AT5G47710, AT3G49832, BETA-OHASE 2, SIP2;1, AT5G66220, AT3G61720, CYP79F1, PRR5, AT5G41460, AT1G15560, AT2G44870,
BTI1, PFK4, AT4G01895, AT1G51820, AT3G47550, AT5G66580, AT5G43105, UNE14, AT1G28630, AT5G18661, MPK18, AT1G69330, AT1G28390, AT3G61160, UGT84B2, EXO70H1, AT1G30814, EXPB5, AT3G49200, AT1G78410, AT5G02220, RIC7, GPK1, AT3G44700, AT1G08160
